Organism: Rattus norvegicus
Source: Gene Ontology annotations
Aspect: molecular function
Further genes annotated only to more specific terms: 1943
Evidence codes: IDA direct assay; IEA electronic annotation; ISO sequence orthology; TAS traceable author statement

Genes annotated directly (8):
- Birc2 (baculoviral IAP repeat-containing 2): enables, ISO
- Sult2a1 (sulfotransferase family 2A member 1): enables, IDA PMID:11533040
- Pnmt (phenylethanolamine-N-methyltransferase): enables, TAS PMID:11514309
- Lct (lactase): enables, IDA PMID:12023280
- Taok3 (TAO kinase 3): enables, IEA; ISO
- Pigg (phosphatidylinositol glycan anchor biosynthesis, class G): enables, ISO
- Birc3 (baculoviral IAP repeat-containing 3): enables, ISO
- Tsr3 (TSR3 ribosome maturation factor): enables, IEA; ISO

Genes annotated directly: enables, IEA (363):
Mylk, Stk32c, Map2k6, Ern1, LOC134485033, Dgke, Fgfr2, Btk, Srm, Tjp3, Pskh1, Pkmyt1, LOC134484999, Srpk2, Clk4, Myo3b, Pikfyve, Ripk2, Smsl1, Lats2, Cdkl4, LOC134485004, Mylk4, LOC134485019, Stk38,
LOC134484873, Mok, Satl1, Rps6ka5, Tyk2, Cdk11bl1, LOC134485065, Nrk, LOC134485045, Nek11, Naa50, LOC134485063, Chek2, Naa30, Csnk2a2, Natd1, LOC134484877, LOC120093081, LOC134485015, Stk32a, LOC120093090, LOC134482790, Parp4, Bub1, Kat2a,
Stk32b, LOC134485068, Pik3cg, Vrk2, Nlk, Dyrk2, Dyrk1b, Aatk, Prkd3, Alk, Coasy, Map4k4, Tssk1b, LOC134482841, Mapkapk5, Tie1, Ulk1, Vrk1, Map2k3, Dot1l, LOC120100105, Rps6ka3, Ttk, Tp53rkb, Flt3,
Naa20, Ttn, Smokl5, Fes, Dyrk4, Lrrk2, Afdnl1, Kit, Mast4, LOC134485092, Cdk14, LOC134485034, ENSRNOG00000063631, LOC134485076, Tp53rka, LOC134485018, LOC134484878, Smg1, Dclk3, Trpt1, Wnk3, Rps6kb2, LOC134485081, Tlk1, 4932415M13Rikl,
Ltk, Smok2al2, Dgkk, LOC134485061, Cdc7, Smokwl5, Map3k9, Smok2a, Sptlc3, Elp3, Nek2, Map3k13, Ankk1, LOC134485047, Smok2bl, Smokwl3, Pip5kl1, LOC134485091, Parp6, Alas2, Mpp1, Mst1r, Tek, LOC134485079, Gcat,
Kat14, Pik3cd, Ephb2, Parp12, Zap70, LOC134485069, Ftcd, Smokl1, LOC120093063, LOC134485090, Atm, Mast3, LOC134485012, Mast2, Pdik1l, Cdkl5, LOC134478818, Ptar1, Stk35, Lmtk3, Kmt5al1, Tssk6, Irak1, Nek1, Sms,
Nuak1, Tnks, Cdk11b, Setd7, LOC134485077, Ksr1, LOC134485087, Parp2, Naa80, Guk1, Lmtk2, Prkdc, 4930488N24Rikl, LOC134482773, Smokl7, Acvr2a, Cerkl, Mastl, Parp3, Agk, Smok4al, Nat10, Pkn3, Sepsecs, Parp9,
Parp11, LOC134482751, Trrap, Card14, Cdk8, LOC134485026, Mark4, Fgfr3, LOC134479633, Trmu, Camk1d, Ryk, Hipk2, Kmt5a, Bmp2k, Chuk, LOC134482835, Rps6ka4, Ulk2, LOC134485082, Bmx, LOC134484872, Ddr2, LOC134485006, LOC134485064,
Wnk2, Txnl4a, Nek4, Dlg5, LOC134484879, LOC134485080, Nek10, Stk38l, LOC134485048, Ephb3, Itk, Naa40, Fasn, Nek9, Rps6ka6, Suv39h2, Rskr, Styk1, Stk36, Map3k19, LOC134484870, Smokl2, Gmppa, Map3k4, Tssk5,
Sat1, LOC134479831, LOC134485071, LOC134485070, Smokl4, Trim28, Smyd3, Cdk15, Sik2, Ror1, Lrguk, Sbk3, Cdkal1, Pals2, Naa12, Wee2, LOC134479845, Pim2, Parp14, Ksr2, Dapk1, LOC134480323, Cdk19, LOC134485067, Tlk2,
Nim1k, Cerk, Clk2, Tnks2, Smokl8, Tssk2, LOC134485044, Plk5, LOC134485089, LOC134479830, Map3k15, Map3k6, LOC134485024, LOC134485014, Kat2b, Clk1, Tjp2, Pask, LOC134482794, Ptk6, Alas1, Ripk1, Sptlc2, LOC134485035, Tiparp,
Axl, LOC102551311, Ephb4, Parp10, Sat2, Sik3, Ripk4, Ptk7, LOC134482834, Pik3c2a, Aurkc, LOC134478836, Egfr, Srms, Nek3, LOC134484880, Map3k21, Epha1, Mapkapk2, Smok2al1, Melk, Ror2, LOC134482784, LOC134485084, Srpk3,
Tnik, Dgkh, Prkg1, Epha4, Map2k4, Csnk1e, Hunk, Nek5, Tec, Srpk1, Pign, Smokyl-ps1, Naa10, AABR07006724.1, LOC134485003, LOC134485075, LOC134485056, Adpgk, Lats1, Sphk2, LOC100910657, LOC134485001, AABR07043115.1, Cdk5rap1, Pik3c2b,
Epha2, Cdk6, Nags, Dgkd, Map3k14, Parp8, RGD1565323, Suv39h1, Prkx, Pdk3, Dmpk, LOC134484876, Map3k5, Tnk1, Setdb1, Smokwl2, Dapk2, Txk, Stk33, Atr, LOC100911229, Bmpr1b, Pbk, Abl1, Jak1,
Abl2, LOC120101528, Cdc42bpg, Rps6ka2, Cdk13, Map3k20, Braf, Peak1, LOC134479832, Ern2, Smok3al1, Mcat, Zfp160l

GO term: transferase activity
Catalysis of the transfer of a group, e.g. a methyl group, glycosyl group, acyl group, phosphorus-containing, or other groups, from one compound (generally regarded as the donor) to another compound (generally regarded as the acceptor). Transferase is the systematic name for any enzyme of EC class 2.
Identifier: GO:0016740
Parent terms: is a catalytic activity
Child terms with annotated genes: transferase activity, transferring one-carbon groups (198); transketolase or transaldolase activity (5); acyltransferase activity (712); glycosyltransferase activity (264); transferase activity, transferring alkyl or aryl (other than methyl) groups (75); transferase activity, transferring nitrogenous groups (31); transferase activity, transferring phosphorus-containing groups (962); transferase activity, transferring sulphur-containing groups (82); selenotransferase activity (1); molybdopterin molybdotransferase activity (1); microtubule plus end polymerase activity (1); cholesterol-protein transferase activity (1); tRNA 5-taurinomethyluridine synthase activity (2)
